Organism: Homo sapiens
Source: Harmonizome dataset GeneSigDB Published Gene Signatures
Set type: PubMedID
Association: gene-PubMedID associations by PubMedID of publication reporting gene signature
Measurement: association by data aggregation

Genes (55):
AMIGO2, HMGN3, TNFRSF19, PLEKHH2, MCUR1, LEPROT, ATP6V0A2, LUC7L3, ZNF30, MASP2, FTX, AGO4, ZNF207, GOLGA8B, KITLG, QKI, PYROXD1, CREBZF, ZNF302, MIR570, NAA35, DAAM1, KIT, SEMA6D, PHACTR2,
SLC12A2, SRSF8, RUNX1T1, ARHGAP29, PNISR, KLF8, SLIT2, IREB2, CSPP1, ORC2, CIRBP, EGFEM1P, ZNF248, HHEX, EFCAB7, FAM162B, MIR568, HPGD, PTCH1, CYYR1, YY1, PPP1R3C, RP9, ZNF182, HIF3A,
UPK3B, RCBTB1, RBM26, NSD3, ZNF44

Set: 18849563-SuppTable2
Study: PMID:18849563
Link: http://genesigdb.org/genesigdb/signaturedetail.jsp?signatureId=18849563-SuppTable2
